# tRNA (m1A) methyltransferase complex

Organism: Mus musculus
Source: Gene Ontology annotations
Aspect: cellular component
Evidence codes: IBA biological aspect of ancestor; IEA electronic annotation; ISO sequence orthology

A protein complex involved in the catalysis of the formation of the modified nucleotide 1-methyladenosine (m1A) in tRNA. In yeast, it is a heterotetramer of two subunits, Gcd10p and Gcd14p, while in bacteria and archaea it is a homotetramer.

Genes annotated directly (2):
- Trmt6 (tRNA methyltransferase 6): part of, IEA; IBA; ISO
- Trmt61a (tRNA methyltransferase 61A): part of, IEA; IBA; ISO

Identifier: GO:0031515
Parent terms: is a tRNA methyltransferase complex
